Organism: Mus musculus
Source: TransmiR v3, ChIP-seq

Level 1: binding at a predicted promoter (19):
mmu-mir-12197, mmu-mir-1983, mmu-mir-5104b, mmu-mir-5125, mmu-mir-5620, mmu-mir-6236, mmu-mir-6906, mmu-mir-695, mmu-mir-6994, mmu-mir-7005, mmu-mir-7237, mmu-mir-7655, mmu-mir-7673, mmu-mir-7a-1, mmu-mir-8099-1, mmu-mir-8105, mmu-mir-8107, mmu-mir-8115, mmu-mir-9-3

Level 2: binding at a promoter supported by high-throughput data (39):
mmu-mir-7090, mmu-mir-7227, mmu-mir-686, mmu-mir-6947, mmu-mir-1843b, mmu-mir-7068, mmu-mir-7017, mmu-mir-7027, mmu-mir-7670, mmu-mir-5121, mmu-mir-15b, mmu-mir-5122, mmu-mir-3103, mmu-mir-1892, mmu-mir-8092, mmu-mir-7069, mmu-mir-8102, mmu-mir-3098, mmu-mir-1947, mmu-mir-16-2, mmu-mir-3084-1, mmu-mir-186, mmu-mir-1894, mmu-mir-1893, mmu-mir-31,
mmu-mir-7024, mmu-mir-6900, mmu-mir-6345, mmu-mir-8112, mmu-mir-3068, mmu-mir-6984, mmu-mir-6966, mmu-mir-6902, mmu-mir-3473e, mmu-mir-151, mmu-mir-3064, mmu-mir-8090, mmu-mir-153, mmu-mir-3061

Transcription factor: Zfp42 (zinc finger protein 42)
